PRKCD (protein kinase C delta)
Homo sapiens, KEA3, HIPPIE library

Content: binding partners from HIPPIE

Interacting proteins (251):
ABL1, ACACA, ACTA1, ACTB, ACTBL2, ACTG1, ADAM9, ADCY7, ADD1, ADD2, ADRA2A, ADRB2, AFAP1, AGTRAP, AIFM1, AKT3, APP, ART3, ATAD3A, ATXN2L, BCLAF1, BDKRB2, BUD13, C1QBP, CAMK1,
CARD11, CASP3, CD34, CDC37, CDCP1, CHAT, CHD9, CHUK, CKAP4, CNP, CREBBP, CRK, CSK, CWC15, CYTH1, DAB2, DHX16, DYNC1H1, EEF1A1, EGFR, EIF2S1, ELAVL1, EP300, ESRRA, F11R,
FAU, FLI1, FLOT2, FSCN1, FXR1, FYN, GABRA1, GAP43, GLI2, GNA12, GNA13, GNAZ, GRK2, GRM5, GSK3A, H1-0, H1-1, H1-2, H1-3, H1-4, H1-5, H2BC12, H2BC12L, HABP4, HDAC5,
HNRNPK, HRNR, HSP90AA1, HSP90AB1, HSPA2, HSPA4, HSPA5, HSPA8, HSPA9, HSPB1, IBTK, IGF1R, IKBKB, IL32, IL6ST, INPP5D, INSR, IRAK1, IRS1, IRS4, ITGA6, ITGB2, ITGB4, ITGB7, ITPR1,
JAM3, KCNJ14, KCNJ2, KLF4, KLF5, KRT90P, LCK, LMNB1, LMNB2, LYN, LYSMD2, MACF1, MALT1, MAP2K2, MAP2K4, MAP3K1, MAP3K2, MAP3K3, MAP3K4, MAPK1, MAPK14, MAPK3, MAPK7, MAPT, MBP,
MCM7, MEP1B, MMP14, MS4A2, MTOR, MUC1, MYH9, NCF1, NCF2, NCF4, NFE2L2, NFKB1, NFKBIA, NGEF, NOS3, NOTCH1, NUMB, OPRD1, PAK1, PDGFRB, PDP1, PDP2, PDPK1, PEBP1, PGAM5,
PHB1, PIK3CA, PIK3CB, PIK3R1, PKM, PLA2G12A, PLA2G1B, PLA2G2A, PLA2G2D, PLA2G2E, PLA2G2F, PLA2G3, PLA2G4A, PLCB1, PLCB3, PLCB4, PLCG1, PLD1, PLD2, PLS1, PLS3, POLR2L, PPARA, PPM1A, PPP1CA,
PPP2CA, PPP2R5C, PPRC1, PRKCB, PRKCD, PRKCH, PRKCQ, PRKCZ, PRKDC, PRP4K, PRSS1, PTGES3, PTK2B, PTPN22, PTPN6, PTPRA, RAC1, RAF1, RANBP9, RASGRP3, RELA, RIPK4, RPL13, RPL22, RPL23,
RPL23A, RPL29, RPL35, RPL36A, RPL37A, RPL8, RPS11, RPS19, RPS23, RPS27, RPS29, RPS3, RPS4X, RUNX2, SDC4, SHC1, SHH, SHROOM3, SINHCAF, SNCA, SP1, SPI1, SPRY2, SQSTM1, SRC,
SRPRA, STAT1, STAT3, STK26, SUMO2, SYNPO2L, TAGLN, TIAM1, TKT, TNFRSF1A, TOP2A, TOP2B, TP53, TP53INP1, TP73, TRAF6, TRAP1, TRIM41, TRO, TUBB4B, VCAM1, VHL, YWHAB, YWHAG, YWHAZ,
ZBTB35
